# wing disc (part 1 of 2)

Organism: Drosophila melanogaster
Source: Alliance of Genome Resources curated wild-type expression

Dorsal imaginal disc of the mesothorax. Precursor of dorsal mesothoracic structures of the adult including the postnotum, scutum, scutellum, wing, wing hinge and part of the notal pleura.

Genes expressed here (484):
- 18w: (embryonic stage 15, in situ reporter) PMID:7848870; (embryonic stage 17, in situ reporter) PMID:7848870; 7 more
- a: (third instar larval stage, in situ reporter) PMID:10790336
- ab: (larval stage, in situ reporter) PMID:7498790; (larval stage, transcript expression) PMID:7498790; 1 more
- abd-A (abdominal A): (larval stage, immunohistochemistry) PMID:8670898
- ac: (wandering third instar larval stage, in situ reporter) PMID:9753676; (larval stage, RNA in situ) PMID:2044965; 8 more
- achi: (larval stage, immunohistochemistry) PMID:12756170
- Act5C: (larval stage, in situ reporter) PMID:16595130
- AdoR: (third instar larval stage, RNA in situ) PMID:17368195
- agt (O-6-alkylguanine-DNA alkyltransferase): (larval stage, RNA in situ) PMID:26241320
- al: (third instar larval stage, RNA in situ) PMID:8098308
- alphaTub84B: (larval stage, in situ reporter) PMID:11880346; (larval stage, in situ reporter) PMID:11880345; 1 more
- alphaTub85E: (third instar larval stage, protein expression) PMID:8500545
- amd: (larval stage, RNA in situ) PMID:7729591
- Antp: (third instar larval stage, RNA in situ) PMID:6416828; (third instar larval stage, immunohistochemistry) PMID:16453732; 2 more
- ap: (embryonic stage 15, RNA in situ); (larval stage, RNA in situ) PMID:7600992; 12 more
- Apc2: (third instar larval stage, immunohistochemistry) PMID:10473121; (larval stage, RNA in situ) PMID:10526234
- ara: (first instar larval stage, in situ reporter) PMID:23479629; (third instar larval stage, in situ reporter) PMID:18394597; 2 more
- arm: (third instar larval stage, immunohistochemistry) PMID:11493541; (wandering third instar larval stage, in situ reporter) PMID:29565247
- Arr2: (third instar larval stage, RNA in situ) PMID:12186645
- ase (asense): (third instar larval stage, RNA in situ) PMID:8491195; (third instar larval stage, RNA in situ) PMID:8565817; 1 more
- Atf3: (wandering third instar larval stage, in situ reporter) PMID:22851689
- awd: (third instar larval stage, in situ reporter) PMID:8393813; (second instar larval stage, in situ reporter) PMID:8393813; 4 more
- Axud1: (third instar larval stage, RNA in situ) PMID:19084594
- bab1: (wandering third instar larval stage, in situ reporter) PMID:12324949; (third instar larval stage, in situ reporter) PMID:21425087
- babo: (third instar larval stage, RT-PCR) PMID:19766717
- Baldspot: (wandering third instar larval stage, RNA in situ) PMID:17666430
- bdg: (wandering third instar larval stage, in situ reporter)
- betaTub56D: (prepupal stage, RNA in situ) PMID:2492243
- betaTub60D: (prepupal stage, RNA in situ) PMID:2492243
- betaTub85D: (third instar larval stage, protein expression) PMID:8500545
- Bfc: (third instar larval stage, RNA in situ) PMID:23560084
- bi: (third instar larval stage, in situ reporter) PMID:15063183; (third instar larval stage, in situ reporter) PMID:8616891; 6 more
- bib: (larval stage, in situ reporter) PMID:18760387; (third instar larval stage, immunohistochemistry) PMID:9367444; 1 more
- Blimp-1: (larval stage, RNA in situ) PMID:26241320
- blw: (third instar larval stage, protein expression) PMID:8500545
- bnl (branchless): (third instar larval stage, RNA in situ) PMID:23560084; (third instar larval stage, in situ reporter) PMID:28502613
- boi: (third instar larval stage, RNA in situ) PMID:23560084; (larval stage, immunohistochemistry) PMID:23453925
- bowl: (second instar larval stage, immunohistochemistry) PMID:18701548; (third instar larval stage, immunohistochemistry) PMID:18701548
- br: (prepupal stage P4(i), immunohistochemistry) PMID:25393278; (late third instar larval stage, immunohistochemistry) PMID:30742616; 4 more
- brk: (third instar larval stage, RNA in situ) PMID:10052457; (third instar larval stage, RNA in situ) PMID:10052458; 9 more
- brm: (third instar larval stage, immunohistochemistry) PMID:12645932
- bs: (larval stage, in situ reporter)
- bsk: (third instar larval stage, northern) PMID:8946915
- btl: (third instar larval stage, in situ reporter) PMID:12194851
- Bx: (second instar larval stage, immunohistochemistry) PMID:15147766; (third instar larval stage, RNA in situ) PMID:18329012; 7 more
- by: (third instar larval stage, northern) PMID:12874122
- byn: (larval stage, in situ reporter) PMID:14561635
- C1GalTA (Core 1 Galactosyltransferase A): (third instar larval stage, RNA in situ) PMID:18985719
- Cad86C: (larval stage, RNA in situ) PMID:18539010
- Calr: (third instar larval stage, RNA in situ) PMID:14508319
- Cat: (third instar larval stage, protein expression) PMID:8500545
- caup: (second instar larval stage, in situ reporter) PMID:8620542; (third instar larval stage, in situ reporter) PMID:8620542; 1 more
- cbt: (third instar larval stage, RNA in situ) PMID:21494610
- Cdk1: (third instar larval stage, RNA in situ) PMID:12186645
- CG10916: (larval stage, RNA in situ) PMID:26241320
- CG10947: (third instar larval stage, RNA in situ) PMID:23560084
- CG10962: (third instar larval stage, RNA in situ) PMID:12186645
- CG11357: (larval stage, RNA in situ) PMID:26241320
- CG11883 (uncharacterized protein): (larval stage, RNA in situ) PMID:26241320
- CG12182: (larval stage, RNA in situ) PMID:26241320
- CG13083: (larval stage, RNA in situ) PMID:26241320
- CG13707: (third instar larval stage, RNA in situ) PMID:23560084
- CG13937: (larval stage, RNA in situ) PMID:26241320
- CG15012: (third instar larval stage, RNA in situ) PMID:23560084
- CG15739: (larval stage, RNA in situ) PMID:26241320
- CG15784: (larval stage, RNA in situ) PMID:26241320
- CG1607: (third instar larval stage, RNA in situ) PMID:12186645
- CG16756: (larval stage, RNA in situ) PMID:26241320
- CG2909: (larval stage, RNA in situ) PMID:26241320
- CG3008: (larval stage, RNA in situ) PMID:26241320
- CG31098: (larval stage, RNA in situ) PMID:26241320
- CG31436: (larval stage, RNA in situ) PMID:26241320
- CG31776: (third instar larval stage, RNA in situ) PMID:16251381
- CG32333: (third instar larval stage, RNA in situ) PMID:23560084
- CG32625 (uncharacterized protein): (larval stage, RNA in situ) PMID:26241320
- CG34347: (third instar larval stage, transcript expression) PMID:17553483
- CG34398: (third instar larval stage, RNA in situ) PMID:22595244
- CG3961: (third instar larval stage, RNA in situ) PMID:23560084
- CG42327: (wandering third instar larval stage, in situ reporter)
- CG4382: (third instar larval stage, RNA in situ) PMID:22595244
- CG4570: (larval stage, RNA in situ) PMID:26241320
- CG5096: (larval stage, RNA in situ) PMID:26241320
- CG5966: (larval stage, RNA in situ) PMID:26241320
- CG7149: (wandering third instar larval stage, in situ reporter)
- CG7695: (third instar larval stage, RNA in situ) PMID:23560084
- CG8675: (larval stage, RNA in situ) PMID:26241320
- CG8768 (uncharacterized protein): (larval stage, RNA in situ) PMID:26241320
- Chc: (third instar larval stage, RNA in situ) PMID:19577664; (third instar larval stage, immunohistochemistry) PMID:19577664
- Chi: (third instar larval stage, immunohistochemistry) PMID:26738424
- chinmo: (third instar larval stage, RNA in situ) PMID:23560084; (early third instar larval stage, immunohistochemistry) PMID:30742616
- chn: (third instar larval stage, immunohistochemistry) PMID:21762412
- Cht10: (pupal stage, RT-PCR) PMID:32129536
- cindr: (third instar larval stage, western) PMID:18362180
- Cka: (third instar larval stage, RNA in situ) PMID:23560084
- ckn: (third instar larval stage, RNA in situ) PMID:23560084
- Coop (Corepressor of Pangolin): (larval stage, in situ reporter) PMID:24444601
- cora: (pupal stage, immunohistochemistry) PMID:8162854; (larval stage, immunohistochemistry) PMID:8162854
- coro: (third instar larval stage, in situ reporter) PMID:12930782
- cos: (third instar larval stage, immunohistochemistry) PMID:23385085; (larval stage, immunohistochemistry) PMID:9244298
- Cow: (larval stage, western) PMID:25360738
- Cp110: (third instar larval stage, western) PMID:24297749
- cpo: (third instar larval stage, transcript expression) PMID:17553483
- Cpr31A: (larval stage, RNA in situ) PMID:26241320
- Cpr49Ac (Cuticular protein 49Ac): (third instar larval stage, transcript expression) PMID:17553483
- Cpr66D: (larval stage, RNA in situ) PMID:26241320
- Cpr78E: (larval stage, RNA in situ) PMID:26241320
- crp: (larval stage, immunohistochemistry) PMID:25888431
- CSN1b: (third instar larval stage, RNA in situ) PMID:23560084
- ct: (prepupal stage P3, immunohistochemistry) PMID:8330519; (third instar larval stage, immunohistochemistry) PMID:32815271; 3 more
- cv: (larval stage, RNA in situ) PMID:15936330
- cv-2: (third instar larval stage, RNA in situ) PMID:10952893; (third instar larval stage, in situ reporter) PMID:10952893
- cv-c: (third instar larval stage, RNA in situ) PMID:21228159; (third instar larval stage, in situ reporter) PMID:7624365
- Cyp1: (third instar larval stage, protein expression) PMID:8500545
- Cyp310a1: (wandering third instar larval stage, microarray) PMID:16414040; (third instar larval stage, RNA in situ) PMID:19289821
- Cyp6a17: (embryonic stage 16, RNA in situ); (embryonic stage 15, RNA in situ); 2 more
- da: (larval stage, immunohistochemistry) PMID:7600969; (larval stage, western) PMID:8217842
- Dad (Daughters against dpp): (third instar larval stage, RNA in situ) PMID:9335506; (third instar larval stage, in situ reporter) PMID:9335506
- dally: (third instar larval stage, in situ reporter) PMID:8582281; (third instar larval stage, RNA in situ) PMID:8582281
- Dark: (third instar larval stage, northern) PMID:10619023
- Daxx (Daxx-like protein): (third instar larval stage, RNA in situ) PMID:17933869
- Debcl: (third instar larval stage, RT-PCR) PMID:10639136
- Delta: (third instar larval stage, in situ reporter) PMID:10375526; (third instar larval stage, in situ reporter) PMID:9169839; 7 more
- Dg: (third instar larval stage, immunohistochemistry) PMID:18545683
- Diap1: (late third instar larval stage, immunohistochemistry) PMID:12021769; (late third instar larval stage, in situ reporter) PMID:12021769
- DIP-lambda: (larval stage, RNA in situ) PMID:26241320
- disco: (early third instar larval stage, RNA in situ) PMID:17643406
- disco-r (disco-related): (early third instar larval stage, RNA in situ) PMID:17643406; (third instar larval stage, RNA in situ) PMID:23560084
- disp: (larval stage, RNA in situ) PMID:10619433
- dlg1: (third instar larval stage, immunohistochemistry) PMID:11493541; (larval stage, RNA in situ) PMID:26241320
- Dll: (third instar larval stage, in situ reporter) PMID:11290719
- dlp: (wandering third instar larval stage, immunohistochemistry) PMID:20501592
- dnk: (wandering third instar larval stage, immunohistochemistry) PMID:16582629; (wandering third instar larval stage, RNA in situ) PMID:16582629
- Doa: (wandering third instar larval stage, RNA in situ) PMID:11014821
- dpp: (third instar larval stage, RNA in situ) PMID:19118625; (second instar larval stage, in situ reporter) PMID:23479629; 16 more
- Dr: (larval stage, northern) PMID:8887329
- Drak: (third instar larval stage, RNA in situ) PMID:20573980
- drn: (larval stage, RNA in situ) PMID:26241320
- ds: (second instar larval stage, in situ reporter) PMID:15175250; (third instar larval stage, in situ reporter) PMID:7601355
- dsx: (wandering third instar larval stage, in situ reporter) PMID:20454565
- dve: (third instar larval stage, immunohistochemistry) PMID:12874133; (third instar larval stage, immunohistochemistry) PMID:12217317
- dy: (larval stage, RNA in situ) PMID:26241320
- Dys: (third instar larval stage, immunohistochemistry) PMID:18545683
- E(spl)m2-BFM: (third instar larval stage, RNA in situ) PMID:10072784; (third instar larval stage, RNA in situ) PMID:10903170
- E(spl)m4-BFM: (third instar larval stage, RNA in situ) PMID:10072784; (third instar larval stage, RNA in situ) PMID:10452845; 1 more
- E(spl)m6-BFM: (third instar larval stage, RNA in situ) PMID:10072784
- E(spl)m8-HLH: (third instar larval stage, in situ reporter) PMID:7590239
- E(spl)malpha-BFM: (larval stage, in situ reporter) PMID:19580805; (third instar larval stage, RNA in situ) PMID:10603347; 1 more
- E(spl)mbeta-HLH: (wandering third instar larval stage, in situ reporter) PMID:12526814; (third instar larval stage, in situ reporter) PMID:11071771; 1 more
- E(spl)mgamma-HLH (Enhancer of split mgamma, helix-loop-helix): (third instar larval stage, in situ reporter) PMID:10452845; (third instar larval stage, RNA in situ) PMID:10452845
- ebd1: (third instar larval stage, immunohistochemistry) PMID:21399610
- ecd: (third instar larval stage, immunohistochemistry) PMID:15128659
- eEF2: (wandering third instar larval stage, in situ reporter) PMID:19633663
- Egfr: (larval stage, RNA in situ) PMID:3093080
- eIF4A: (third instar larval stage, immunohistochemistry) PMID:14760701
- eIF6: (third instar larval stage, RNA in situ) PMID:23560084
- emc: (larval stage, in situ reporter) PMID:9753676; (third instar larval stage, RNA in situ) PMID:1340471
- emp: (third instar larval stage, northern) PMID:7693949; (third instar larval stage, RNA in situ) PMID:7693949
- en: (larval stage, transcript expression) PMID:8424170; (third instar larval stage, RNA in situ) PMID:2177439; 4 more
- Eno: (third instar larval stage, protein expression) PMID:8500545
- escl: (larval stage, RNA in situ) PMID:26241320
- esg: (embryonic stage 13, immunohistochemistry) PMID:8620833; (embryonic stage 15, RNA in situ) PMID:8375329; 4 more
- ex: (larval stage, immunohistochemistry) PMID:8269855
- eyg: (third instar larval stage, immunohistochemistry) PMID:12900462; (third instar larval stage, RNA in situ) PMID:18275947; 1 more
- Fas3 (Fasciclin 3): (larval stage, immunohistochemistry) PMID:14973271
- Fbxl7: (larval stage, immunohistochemistry) PMID:25107277
- Fhos (Formin homology 2 domain containing): (third instar larval stage, in situ reporter) PMID:24553290; (third instar larval stage, RNA in situ) PMID:24553290
- fj: (third instar larval stage, in situ reporter) PMID:7555705; (third instar larval stage, in situ reporter) PMID:12324945; 2 more
- fl(2)d: (wandering third instar larval stage, immunohistochemistry) PMID:15778853; (larval stage, immunohistochemistry) PMID:29555755
- Flacc: (larval stage, immunohistochemistry) PMID:29555755
- fng: (larval stage, in situ reporter) PMID:10935626; (second instar larval stage, RNA in situ) PMID:7954826; 3 more
- fog: (third instar larval stage, RNA in situ) PMID:24222713
- fra: (third instar larval stage, immunohistochemistry) PMID:17126316
- fred (friend of echinoid): (third instar larval stage, RNA in situ) PMID:12679104
- Fs: (third instar larval stage, RNA in situ) PMID:19241394
- fu: (third instar larval stage, immunohistochemistry) PMID:23385085
- fwe: (third instar larval stage, protein expression) PMID:20627080
- fz: (third instar larval stage, western) PMID:7923941; (third instar larval stage, in situ reporter) PMID:7555705
- fz3: (third instar larval stage, RNA in situ) PMID:10704878
- gbb: (third instar larval stage, RNA in situ) PMID:9636086; (pupal stage P6, immunohistochemistry) PMID:10952893; 2 more
- Gdh (Glutamate dehydrogenase): (third instar larval stage, RNA in situ) PMID:10992165
- GEFmeso: (third instar larval stage, RNA in situ) PMID:16581976
- geminin: (wandering third instar larval stage, protein expression) PMID:14993190
- GlcT: (third instar larval stage, RNA in situ) PMID:23560084
- glec: (wandering third instar larval stage, microarray) PMID:16414040
- Glg1: (larval stage, immunohistochemistry) PMID:22251795
- Gli: (third instar larval stage, immunohistochemistry) PMID:21045109
- glob1: (third instar larval stage, immunohistochemistry) PMID:26426154
- Gmd: (third instar larval stage, RNA in situ) PMID:21720678
- goe (gone early): (third instar larval stage, RNA in situ) PMID:25420147
- Gprk1: (third instar larval stage, RT-PCR) PMID:19850026
- Gprk2 (G protein-coupled receptor kinase 2): (wandering third instar larval stage, RNA in situ) PMID:17483466; (third instar larval stage, western) PMID:19850026; 1 more
- Gr64a: (larval stage, RNA in situ) PMID:26241320
- grh: (third instar larval stage, protein expression) PMID:8500545
- GstE8: (larval stage, RNA in situ) PMID:26241320
- Gug: (third instar larval stage, in situ reporter) PMID:12361606; (wandering third instar larval stage, in situ reporter) PMID:12930782; 1 more
- H: (pupal stage P5, RNA in situ) PMID:1516831; (pupal stage P6, RNA in situ) PMID:1516831
- H2.0: (larval stage, RNA in situ) PMID:26241320
- hay: (larval stage, immunohistochemistry) PMID:20667914
- HDAC1: (larval stage, RNA in situ) PMID:18454196
- HDAC3: (larval stage, RNA in situ) PMID:18454196
- Hexim: (third instar larval stage, immunohistochemistry) PMID:27176767; (third instar larval stage, immunohistochemistry) PMID:22379134
- Hexo1: (third instar larval stage, RNA in situ) PMID:23560084
- hfp: (wandering third instar larval stage, protein expression) PMID:14993190
- hh: (larval stage, RNA in situ) PMID:1340474; (third instar larval stage, in situ reporter) PMID:7588077; 1 more
- Hipk: (third instar larval stage, RNA in situ) PMID:25040100; (wandering third instar larval stage, in situ reporter) PMID:24631217
- hng1: (larval stage, RNA in situ) PMID:24336749
- hng2: (larval stage, RNA in situ) PMID:24336749
- hng3: (larval stage, in situ reporter) PMID:24444601
- how: (third instar larval stage, in situ reporter)
- hppy: (third instar larval stage, RNA in situ) PMID:21267071; (third instar larval stage, immunohistochemistry) PMID:21267071
- hry: (third instar larval stage, in situ reporter) PMID:26887408; (third instar larval stage, in situ reporter) PMID:8162853
- Hs6st (Heparan sulfate 6-O-sulfotransferase): (third instar larval stage, RNA in situ) PMID:11278892
- Hsc70-3 (Heat shock protein 70 cognate 3): (third instar larval stage, immunohistochemistry) PMID:26887613
- Hsepi: (third instar larval stage, RNA in situ) PMID:24133213
- hth: (third instar larval stage, RNA in situ) PMID:9450936; (third instar larval stage, immunohistochemistry) PMID:11973273; 6 more
- htl: (third instar larval stage, immunohistochemistry) PMID:12194851
- Ide: (third instar larval stage, in situ reporter) PMID:24430872
- if: (third instar larval stage, RNA in situ) PMID:2961459; (third instar larval stage, immunohistochemistry) PMID:2961459
- ihog: (wandering third instar larval stage, immunohistochemistry) PMID:20501592
- Ilp8: (third instar larval stage, in situ reporter) PMID:22556250
- ImpL2 (Ecdysone-inducible gene L2): (larval stage, RNA in situ) PMID:26241320; (third instar larval stage, RNA in situ) PMID:12186645
- insc: (pharate adult stage P12, immunohistochemistry) PMID:8626022; (pharate adult stage P14, immunohistochemistry) PMID:8626022; 12 more
- insv: (third instar larval stage, immunohistochemistry) PMID:21765394
- inv: (third instar larval stage, in situ reporter) PMID:8582614
- Irk1: (third instar larval stage, RNA in situ) PMID:12128223
- Itpr: (third instar larval stage, immunohistochemistry) PMID:7556937
- jigr1: (third instar larval stage, RNA in situ) PMID:18085478; (third instar larval stage, in situ reporter) PMID:18085478
- kay: (third instar larval stage, in situ reporter) PMID:26102525
- kek1: (third instar larval stage, in situ reporter) PMID:12900463; (third instar larval stage, in situ reporter) PMID:23902690
- kek5: (third instar larval stage, immunohistochemistry) PMID:19013143
- kibra: (third instar larval stage, immunohistochemistry) PMID:20159599
- kkv: (pupal stage, RT-PCR) PMID:32129536
- klu (klumpfuss): (third instar larval stage, in situ reporter) PMID:9272953; (third instar larval stage, RNA in situ) PMID:9272953
- krz: (third instar larval stage, immunohistochemistry) PMID:21437272; (third instar larval stage, northern) PMID:10880488
- l(2)40Aa: (third instar larval stage, in situ reporter) PMID:8582614
- lace: (larval stage, RNA in situ) PMID:10490662
- lama: (early third instar larval stage, RNA in situ) PMID:16077094
- Lamtor3: (larval stage, RNA in situ) PMID:18823331
- LanB1: (prepupal stage P1, immunohistochemistry) PMID:19906841; (pupal stage P5, immunohistochemistry) PMID:19906841; 12 more
- Lectin-galC1: (larval stage, RT-PCR) PMID:16475980
- lft: (third instar larval stage, RNA in situ) PMID:19710173
- lgs (legless): (wandering third instar larval stage, immunohistochemistry) PMID:20439429
- lin-52: (third instar larval stage, RNA in situ) PMID:22178095; (third instar larval stage, immunohistochemistry) PMID:22178095
- lncRNA:CR43144: (larval stage, RNA in situ) PMID:26241320
- lncRNA:CR43174: (third instar larval stage, RNA in situ) PMID:23560084
- lncRNA:CR46040: (third instar larval stage, RT-PCR) PMID:36930573
- Lsd-1: (wandering third instar larval stage, immunohistochemistry) PMID:27136547; (third instar larval stage, immunohistochemistry) PMID:31229267
- Lsd-2: (wandering third instar larval stage, immunohistochemistry) PMID:15704138; (wandering third instar larval stage, RNA in situ) PMID:15704138
- ltl: (third instar larval stage, immunohistochemistry) PMID:21266407; (third instar larval stage, RNA in situ) PMID:21266407
- magu: (third instar larval stage, RNA in situ) PMID:20453847; (third instar larval stage, in situ reporter) PMID:20453847
- mahe: (third instar larval stage, immunohistochemistry) PMID:26400611; (wandering third instar larval stage, RT-PCR) PMID:26400611

Identifier: FBbt:00001778
Synonyms: dorsal mesothoracic disc
Parent terms: is a dorsal thoracic disc; part of larval mesothoracic segment
Child terms with annotated genes: wing pouch (216); mesothoracic tergum primordium (39); wing hinge primordium (173); dorsal mesothoracic pleura primordium (10); dorsal-ventral compartment boundary of the wing disc (30); anterior-posterior compartment boundary of the wing disc (25); wing disc posterior compartment (8); wing disc anterior compartment (9); wing disc dorsal compartment (11); wing disc ventral compartment (2)
